Organism: Homo sapiens
Source: miEAA, miRWalk GO mature

microRNAs (7):
hsa-miR-1-3p, hsa-miR-146a-5p, hsa-miR-155-5p, hsa-miR-15b-5p, hsa-miR-18a-5p, hsa-miR-27a-3p, hsa-miR-7-5p

microRNA set: GO0032813 tumor necrosis factor receptor superfamily binding
